Organism: Homo sapiens
Source: Probes & Drugs

Targets (36):
- ABCB1 (ATP binding cassette subfamily B member 1): inhibitor
- ABCB11 (ATP binding cassette subfamily B member 11): cellular pActivity 4.8
- ABCC4 (ATP binding cassette subfamily C member 4 (PEL blood group)): cellular pActivity 4.65
- AKR1C1 (aldo-keto reductase family 1 member C1): biochemical pActivity 5.96
- AKR1C2 (aldo-keto reductase family 1 member C2): biochemical pActivity 5.4
- AKR1C3 (aldo-keto reductase family 1 member C3): biochemical pActivity 6.52
- ALDH1A1 (aldehyde dehydrogenase 1 family member A1): biochemical pActivity 4.5
- AR (androgen receptor): biochemical pActivity 8.54; cellular pActivity 8.38
- CHRM1 (cholinergic receptor muscarinic 1): cellular pActivity 4.81
- CHRM2 (cholinergic receptor muscarinic 2): biochemical pActivity 4.67
- CYP3A4 (cytochrome P450 family 3 subfamily A member 4): biochemical pActivity 4.8
- ESR1 (estrogen receptor 1): biochemical pActivity 6.03; cellular pActivity 6.03
- ESR2 (estrogen receptor 2): biochemical pActivity 6.03; cellular pActivity 6.03
- GABRA1 (gamma-aminobutyric acid type A receptor subunit alpha1): biochemical pActivity 4.87
- GABRA2 (gamma-aminobutyric acid type A receptor subunit alpha2): inhibitor
- GABRA3 (gamma-aminobutyric acid type A receptor subunit alpha3): inhibitor
- GABRA4 (gamma-aminobutyric acid type A receptor subunit alpha4): inhibitor
- GABRA5 (gamma-aminobutyric acid type A receptor subunit alpha5): inhibitor
- GABRA6 (gamma-aminobutyric acid type A receptor subunit alpha6): inhibitor
- GABRB1 (gamma-aminobutyric acid type A receptor subunit beta1): inhibitor
- GABRB2 (gamma-aminobutyric acid type A receptor subunit beta2): inhibitor
- GABRB3 (gamma-aminobutyric acid type A receptor subunit beta3): inhibitor
- GABRD (gamma-aminobutyric acid type A receptor subunit delta): inhibitor
- GABRE (gamma-aminobutyric acid type A receptor subunit epsilon): inhibitor
- GABRG1 (gamma-aminobutyric acid type A receptor subunit gamma1): inhibitor
- GABRG2 (gamma-aminobutyric acid type A receptor subunit gamma2): inhibitor
- GABRG3 (gamma-aminobutyric acid type A receptor subunit gamma3): inhibitor
- GABRP (gamma-aminobutyric acid type A receptor subunit pi): inhibitor
- GABRQ (gamma-aminobutyric acid type A receptor subunit theta): inhibitor
- HRH2 (histamine receptor H2): cellular pActivity 4.56
- LMNA (lamin A/C): biochemical pActivity 4.45
- NPSR1 (neuropeptide S receptor 1): biochemical pActivity 5.6
- NR3C1 (nuclear receptor subfamily 3 group C member 1): biochemical pActivity 7.88; cellular pActivity 7.94
- NR3C2 (nuclear receptor subfamily 3 group C member 2): biochemical pActivity 5.92; cellular pActivity 5.92
- PGR (progesterone receptor): agonist; biochemical pActivity 9.47; cellular pActivity 9.48; drug target
- SHBG (sex hormone binding globulin): biochemical pActivity 6.2

Compound: MEDROXYPROGESTERONE ACETATE
